Dental_pulp
Homo sapiens, Enrichr library Jensen TISSUES

Set type: genes or proteins expressed in a tissue or cell type
Resource: http://tissues.jensenlab.org/

Genes (42):
SHPK, MMP3, OMD, SPARC, IBSP, ITGB1, POU5F1, SP7, MMP2, BMP2, ALPL, RUNX2, BGN, NANOG, ALCAM, SOX2, TRPA1, FGF2, TNC, BGLAP, TRPV1, DMP1, NES, TAC1, NPS,
TGFB1, MCAM, MEPE, DSPP, PAX9, BMP4, ENG, AMELY, SPP1, THY1, NT5E, ACP5, COL1A1, CD44, MSX1, BMP7, VEGFA
